O-phospho-L-serine:2-oxoglutarate transaminase activity
Schizosaccharomyces pombe, Gene Ontology annotations

Catalysis of the reaction: O-phospho-L-serine + 2-oxoglutarate = 3-phosphonooxypyruvate + L-glutamate.

Identifier: GO:0004648
Synonyms: O-phospho-L-serine:2-oxoglutarate aminotransferase activity
Parent terms: is a transaminase activity
Aspect: molecular function
Evidence codes: IBA biological aspect of ancestor; IEA electronic annotation

Genes annotated directly (1):
- ser1 (phosphoserine aminotransferase): enables, IEA; IBA
